Organism: Homo sapiens
Source: CellMarker 2.0
Tissue: Peripheral blood
Condition: Renal Cell Carcinoma

Marker genes (1):
- CD8A (CD8 subunit alpha): experiment (PMID 32073142)

Cell type: Memory CD8 T cell, Peripheral blood, Renal Cell Carcinoma
Papers: Characteristics, dynamic changes, and prognostic significance of TCR repertoire profiling in patients with renal cell carcinoma. The Journal of pathology 2020 (PMID 32073142)
